Organism: Mus musculus
Source: miEAA, GO Annotations indirect mature

microRNAs (2):
mmu-let-7b-5p mmu-miR-15a-5p

microRNA set: X chromosome (GO:0000805)
